Set: proteasome complex
Species: Homo sapiens
Database: Harmonizome dataset GO Cellular Component Annotations 2015
Description: A large multisubunit complex which catalyzes protein degradation, found in eukaryotes, archaea and some bacteria. In eukaryotes, this complex consists of the barrel shaped proteasome core complex and one or two associated proteins or complexes that act in regulating entry into or exit from the core. (Gene Ontology, GO_0000502)
Link: http://amigo.geneontology.org/amigo/term/GO:0000502
Set type: cellular component

Genes (61):
- ADRM1 (ADRM1 26S proteasome ubiquitin receptor)
- ECPAS (Ecm29 proteasome adaptor and scaffold)
- HSPB1 (heat shock protein family B (small) member 1)
- IDE (insulin degrading enzyme)
- PAAF1 (proteasomal ATPase associated factor 1)
- PSMA1 (proteasome 20S subunit alpha 1)
- PSMA2 (proteasome 20S subunit alpha 2)
- PSMA3 (proteasome 20S subunit alpha 3)
- PSMA4 (proteasome 20S subunit alpha 4)
- PSMA5 (proteasome 20S subunit alpha 5)
- PSMA6 (proteasome 20S subunit alpha 6)
- PSMA7 (proteasome 20S subunit alpha 7)
- PSMA8 (proteasome 20S subunit alpha 8)
- PSMB1 (proteasome 20S subunit beta 1)
- PSMB10 (proteasome 20S subunit beta 10)
- PSMB2 (proteasome 20S subunit beta 2)
- PSMB3 (proteasome 20S subunit beta 3)
- PSMB4 (proteasome 20S subunit beta 4)
- PSMB5 (proteasome 20S subunit beta 5)
- PSMB6 (proteasome 20S subunit beta 6)
- PSMB7 (proteasome 20S subunit beta 7)
- PSMB8 (proteasome 20S subunit beta 8)
- PSMB9 (proteasome 20S subunit beta 9)
- PSMC1 (proteasome 26S subunit, ATPase 1)
- PSMC2 (proteasome 26S subunit, ATPase 2)
- PSMC3 (proteasome 26S subunit, ATPase 3)
- PSMC4 (proteasome 26S subunit, ATPase 4)
- PSMC5 (proteasome 26S subunit, ATPase 5)
- PSMC6 (proteasome 26S subunit, ATPase 6)
- PSMD1 (proteasome 26S subunit, non-ATPase 1)
- PSMD10 (proteasome 26S subunit, non-ATPase 10)
- PSMD11 (proteasome 26S subunit, non-ATPase 11)
- PSMD12 (proteasome 26S subunit, non-ATPase 12)
- PSMD13 (proteasome 26S subunit, non-ATPase 13)
- PSMD14 (proteasome 26S subunit, non-ATPase 14)
- PSMD2 (proteasome 26S subunit ubiquitin receptor, non-ATPase 2)
- PSMD3 (proteasome 26S subunit, non-ATPase 3)
- PSMD4 (proteasome 26S subunit ubiquitin receptor, non-ATPase 4)
- PSMD5 (proteasome 26S subunit, non-ATPase 5)
- PSMD6 (proteasome 26S subunit, non-ATPase 6)
- PSMD7 (proteasome 26S subunit, non-ATPase 7)
- PSMD8 (proteasome 26S subunit, non-ATPase 8)
- PSME1 (proteasome activator subunit 1)
- PSME2 (proteasome activator subunit 2)
- PSME3 (proteasome activator subunit 3)
- PSME4 (proteasome activator subunit 4)
- RAD23A (RAD23 nucleotide excision repair protein A)
- RAD23B (RAD23 nucleotide excision repair protein B)
- SEM1 (SEM1 26S proteasome subunit)
- SLC10A2 (solute carrier family 10 member 2)
- TXNL1 (thioredoxin like 1)
- UBE3A (ubiquitin protein ligase E3A)
- UBE3C (ubiquitin protein ligase E3C)
- UBQLN1 (ubiquilin 1)
- UBQLN4 (ubiquilin 4)
- UBR1 (ubiquitin protein ligase E3 component n-recognin 1)
- UBXN1 (UBX domain protein 1)
- UCHL5 (ubiquitin C-terminal hydrolase L5)
- USP14 (ubiquitin specific peptidase 14)
- VCP (valosin containing protein)
- ZFAND2A (zinc finger AN1-type containing 2A)
